Caenolestes fuliginosus: curated Gene Ontology annotations
Source: UniProt-GOA
Evidence codes: ISS sequence or structural similarity

mitochondrial inner membrane (cellular component, GO:0005743)
- MT-ND4L (NADH-ubiquinone oxidoreductase chain 4L): located in, ISS
- MT-CYB (Cytochrome b): located in, ISS

respiratory chain complex I (cellular component, GO:0045271)
- MT-ND4L: part of, ISS

NADH dehydrogenase (ubiquinone) activity (molecular function, GO:0008137)
- MT-ND4L: enables, ISS
